prostate gland stromal morphogenesis
Mus musculus, Gene Ontology annotations

The process in which the prostate gland stroma is generated and organized. The prostate gland stroma is made up of the mesenchymal or fibroblast cells of the prostate gland.

Identifier: GO:0060741
Parent terms: is a developmental process involved in reproduction; is a anatomical structure morphogenesis; part of prostate gland morphogenesis; part of connective tissue development
Aspect: biological process
Evidence codes: IMP mutant phenotype

Genes annotated directly (3):
- Igf1 (insulin-like growth factor 1): acts upstream of or within, IMP PMID:17138659
- Foxa1 (forkhead box A1): acts upstream of or within, IMP PMID:15987773
- Id4 (inhibitor of DNA binding 4): acts upstream of or within, IMP PMID:23786676
